Gene set: MKL1
Species: Homo sapiens
Database: Harmonizome dataset NURSA Protein-Protein Interactions
Description: megakaryoblastic leukemia (translocation) 1. The protein encoded by this gene interacts with the transcription factor myocardin, a key regulator of smooth muscle cell differentiation. The encoded protein is predominantly nuclear and may help transduce signals from the cytoskeleton to the nucleus. This gene is involved in a specific translocation event that creates a fusion of this gene and the RNA-binding motif protein-15 gene. This translocation has been associated with acute megakaryocytic leukemia. Alternative splicing results in multiple transcript variants. [provided by RefSeq, Sep 2013] (NCBI Entrez Gene Database, 57591)
Link: http://www.ncbi.nlm.nih.gov/gene/57591
Set type: interacting protein
Association: protein-protein associations by co-occurrence of proteins in complexes recovered using IP-MS
Measurement: protein complex by immuno-precipitation followed by mass spectrometry

Genes (2):
- MRTFB (myocardin related transcription factor B)
- CDSN (corneodesmosin)
